# ETV3L (ETS variant transcription factor 3 like)

Organism: Homo sapiens
Source: ChEA3 tissue library, pancreas
Content: genes co-expressed with the factor in samples of this tissue

Co-expressed genes (300):
IRX1P1, TRIM42, DCAF8L1, OR6C3, MAGEB16, TCHHL1, RP11-81M19.3, RP11-402P6.15, RP11-350E12.6, OR5T3, OR10Z1, CRYBA4, RP11-73B8.3, RP11-517A5.6, RP11-2A1.1, TRDJ2, IGHD3-9, TRAJ24, PAXBP1P1, REXO1L12P, HMGB3P21, LL22NC03-75A1.9, UGT2A2, BRWD1P3, RPL5P16,
IGLV3-13, CTD-2060C23.1, OR52E7P, CRIPTOP1, RBM22P13, RP11-18O15.1, RP11-432M8.13, IGKV2D-30, RP5-908D6.1, GIMAP3P, RPL12P5, DDX43P1, OR5AK4P, RP11-583F24.7, TET1P1, RP11-312A15.3, TRIM51FP, IGHV4-28, PSAT1P3, IGKJ3, TRAV8-3, TRAV36DV7, GAGE12E, RP11-321E2.7, RP11-64B16.2,
RP11-321E2.8, TRAV41, CA5AP1, RP11-346E8.1, OR51B6, UBTFL8, RSU1P3, TRBV1, TRAV6, TRBV4-2, DCDC2C, GALP, ZNF705A, DUX4L27, PRSS37, TRPV5, CRYBB1, KRTAP3-3, GAB4, SDR9C7, CEACAMP3, RP11-8H2.1, FOXI2, TPRX1, NLRP14,
GALNTL6, MS4A15, FBXO36P1, KIR3DL2, KNCN, SPATA31E1, SKA2P1, AC079248.1, RAB44, DNAH8, STAB2, DUX4L16, SOCS2P2, PCOTH, TRPC3, RP11-1281K21.1, DLGAP2, PSMC1P12, IGKJ1, LOXHD1, RP11-820K3.4, AC018755.18, AC009065.1, RP3-359N14.1, IGKV2-29,
DUX4L17, HTR3D, RIMBP3, SPRR2B, RP11-766F14.2, PATE2, ANHX, SPATA31D1, MS4A6A, CLEC12B, SYN3, DUX4L46, FCGR1BP, DNM1P34, NOBOX, LELP1, AC009299.4, RP11-395L14.13, AC098824.6, HTR5A, RP5-947P14.2, DUX4L9, AZGP1P1, AC005034.2, CLEC4E,
RP11-19P22.7, DCANP1, RP11-56P9.10, WASF4P, IFNG, SUCLG2P4, RILPL2, RP11-564C4.4, STARP1, LRRTM4, HCG4P8, LINC00266-2P, GRAMD4P1, KATNAL2, RP11-583F24.4, DUX4L26, USP17L9P, EPX, ABCA13, FRMPD2B, RP11-775L16.1, OR4B1, MTCO1P1, REXO1L3P, ADAM6,
SPATA31D4, ST6GALNAC2P1, TMEM185AP1, DUX4L33, PRR23B, OR11A1, CAPS2, DUX4L19, FAM90A12, PRG2, TTC7B, CABP1, DMRTB1, IGKV1D-27, SPPL2C, IL15, IGKV2D-28, LPAL2, ZAN, FOXN4, WDR89, FYB2, SPAG11A, CKBP1, RP11-69H7.2,
ZNF200, GARIN3, C1QTNF9, TRAV26-1, SLC7A15P, CNN2P7, OR14C36, TBC1D29P, ADH4, AC008132.13, MYOD1, POU2AF1, DYNAP, LRTM2, GPR31, KLK3, GADL1, RP11-10O17.1, KRT71, ENPP7, CYB5R4, PABPC1P8, CLEC4M, REXO1L1P, ZFPM2,
PRKACG, KLF8, CT476828.20, NANOS2, H1-4, USP12PX, DNAH11, ACTL7B, GOLGA8DP, C12orf60, ELOA2, ADAMTS17, BX004987.1, TTC24, TRAV9-2, MED9, ITK, FP325317.1, MOXD2P, NPAP1P6, PRSS40A, FAM8A2P, IFNA20P, SLC14A2, NPAP1P4,
RP11-546B8.6, RP11-232A1.2, ACSM5P1, LILRB5, PPY2P, DUX4L18, CICP19, KIR3DX1, SIRPB1, PLA2G2F, OR2M3, OPN1LW, USP17L23, TRBV14, TTC34, ZIC4, ROCK1P1, TPH2, PATE4, C4BPB, ZNF705G, RP11-402K9.1, RP11-74M13.4, SIGLEC22P, SPATA31E2P,
SLC35G4, RP11-554D14.1, TPRX2, CECR7, USP17L2, LINC02898, FCRL3, DNM1P51, CLEC18A, OR4C48P, TRAV13-2, RP11-104C4.2, AC018717.2, SLC25A40, IL2RA, PPP1R26P5, PIP, KIR3DL3, OTOG, RP11-726G1.1, GS1-388B5.6, FAM90A24, CDH8, CHP2, LECT2,
KLRD1, RP11-347H15.1, RP11-358N4.3, RP5-1000K24.2, NPAP1P7, BTBD6P1, IGHV3-75, NOS2P1, ANKRD20A19P, OR5A2, CICP20, OR4S1, ANKLE1, DRD5P2, ERVW-1, SLC22A2, AQP7, KIAA2012, ZNF780A, TAS2R6P, BCRP2, HLA-L, KRT3, SHANK1, RGR
